Idiopathic Pulmonary Fibrosis
Homo sapiens, Harmonizome dataset DisGeNET Gene-Disease Associations

Chronic and progressive fibrosis of the lung parenchyma of unknown cause. (Experimental Factor Ontology, EFO_0000768)

Link: https://www.disgenet.org/browser/0/1/0/C1800706
Set type: disease
Association: gene-disease associations curated from genetic association studies
Measurement: genetic association by data aggregation from genome-wide association and other genetic association studies

Genes (731):
MPO, CXCL5, DKK1, ITGB8, RELB, IAPP, HLA-A, MYBPH, SFTPB, ARHGEF7, SLC27A5, ATP8B1, CEACAM7, CD46, PADI4, EBNA1BP2, HOXD13, WNK1, VPS51, ABCC3, FAP, MAPK1, DUSP10, LILRA6, RPE65,
PLAU, STK3, DROSHA, INKA2, METAP2, RCN3, COL1A1, HSPA1L, SIPA1, PF4, CFLAR, TFRC, CCL4, RXFP1, PINK1, COL1A2, CXCL13, CRMP1, FAS, ARHGAP35, ITGA5, EGFR, TMOD3, VWF, FBN1,
SMN2, ELAVL3, AMBP, PRRX1, HIF1A, MARCHF8, NR1I2, SRR, CCR7, CXCL12, NUDT21, TBX21, FCGR3B, S100A4, IL1RN, SNAI1, CXCL10, PPM1A, RAC1, KLRK1, CST3, HDAC8, LOX, GGT1, SCLY,
ERN2, CXCR4, ACR, ANXA5, ECE1, SFTPC, RHO, H2AC12, WNT7B, FBLN5, LTBP1, VCAM1, MAPK7, PCSK9, MERTK, TNFSF10, FBN2, DICER1, CCL2, H4C9, IRF5, CYP2C9, LAMA3, ADIPOQ, ATP12A,
DNMT1, CCNE2, SLURP1, IL2, PDGFB, NUMB, SOD3, SDF4, CDH2, GORASP1, CCNA2, ALK, PTCH1, FOS, GRAP2, MECP2, ARHGEF2, CSF2, DNMT3B, CTSL, BMPR2, IL10, PTGS1, MSTO1, FBRS,
HRG, ST14, SLC12A9, CCN2, HDAC6, PDCD1, MMRN1, TGFBR2, MUC16, INTS1, SKP2, SIRT6, NOS2, L1CAM, ELK1, XRCC1, CCR2, ARG1, STC1, F2RL1, CHI3L1, AICDA, ROM1, CSF3, FGFR2,
MPG, TLR9, STAT4, AREL1, ELOVL6, RPSA, TLR3, FGF9, PLG, HS6ST2, PTPA, GGTLC3, MOK, MMP19, HSPA1B, IL6ST, STX17, LGALS3, PSIP1, MST1, PIK3CB, RFC2, AKT2, CEACAM3, IL9,
CTSS, KRT20, PRKAA1, MMP24, CCL22, CDCP1, CCR10, HIPK2, ELN, FGF23, KRT5, HSPA5, TNFRSF10B, H4C16, EZH2, HMGB1, LAMA1, PTEN, WNT1, KRAS, JAG1, STK17B, TOLLIP, TRPA1, PADI2,
GLI1, BRD4, SEMA7A, ATG4B, BACH1, NT5E, H4C15, HSPB2, SFTPD, TMBIM6, MSC, DIO2, CD40, NUP98, KRT7, HTR7, ADAM17, XPR1, NTRK1, CXCR1, CSRP1, GLRX, GDF15, TPMT, P4HA3,
IL1A, WWTR1, RAD51, ABCA3, IL17RA, NOX4, CD28, FGF10, H4C1, ITK, NEU1, PSME4, MLXIP, CXCL14, RIPK3, MS4A1, CCND1, DKC1, PARP9, H4C13, CCL3, NID2, ARMH1, SMN1, CRLF1,
DNM1L, MAP3K10, HSP90AB1, IL17A, ING4, F10, MMP7, F2RL3, LOXL2, MZB1, TAL1, KLRC4-KLRK1, LPA, VEGFD, ADAR, LCLAT1, H4C2, KNG1, MRC1, FOSL2, HGFAC, PRKDC, TERT, P2RX3, ARID3A,
PRC1, CCL18, HOXA2, TBPL1, FOXF1, LPAR1, SMAD2, CCL4L2, SOCS1, RHCE, SFTPA2, PLK1, SERPINB3, IL4R, TGM2, RTEL1, ETS2, SLC2A10, VIP, ATF4, CD68, HSPB3, SPHK1, DDR1, TNFSF14,
ARHGAP12, TTR, MUC1, CD55, MMP1, TNFRSF1B, PIK3CG, HSPA4, NR3C1, GPR84, PIAS4, SH3BP2, KIF15, PSMD7, EGF, EDN1, TAGLN, MYLIP, ANGPT1, IFT20, XK, ANO1, E2F1, ERN1, CXCR2,
MAPK14, POSTN, TIMP4, HLA-DRB1, PRKAB1, RND3, STN1, TGFA, CBLIF, IGFBP3, CXCR3, MICA, IFT88, CAV1, TWIST1, DPP9, ADAM33, XBP1, COL3A1, ACE, SELENOP, ADGRE5, POLDIP2, TNC, FOXO3,
SYT1, FAM13A, EGR1, ABCG2, PRKD1, HDAC7, LANCL1, AGTR1, MMP28, FOXM1, PTK2B, TET1, PIK3CD, TYRO3, DCPS, LOXL3, ELAVL2, RPS6KB2, HLA-B, IL25, MARCHF1, IL37, NREP, CEL, ENPP2,
TNS1, SDC2, IGFBP5, BHLHE40, EP300, CNR1, H4C12, HS6ST1, CUX1, NLRP1, ALOX5, SNAI2, OSM, PTX3, HK2, COL18A1, AGER, LTBP2, PSG2, BMP3, TEK, CTNNB1, SPARC, TLR4, GLB1,
RABEPK, MAP1LC3B, FZD1, ANK1, RASA1, HGF, HSPB1, FZD2, FCGR2A, LOXL4, MAGT1, SDC1, MID1, ANGPT2, LDHA, HBE1, BDNF, CFTR, FGF7, LILRB3, MAD1L1, CXCL11, P2RY2, CRIP1, MARCKS,
RUNX2, LIN28B, ETS1, NFE2L2, CXCL8, SFTPA1, HNF1B, CREBBP, PDGFRB, RELA, SHMT2, FHIT, CASP3, SLC52A2, IGF1, FN1, POU2AF1, PIK3CA, APCS, PHGDH, PKD2, IL11, ACE2, ESR1, KRT8,
PCNA, CDKN1A, HDAC9, EBI3, CXCR5, MUC6, S100A9, SLC2A5, IGF1R, CCL17, TP63, MPST, TIAM1, ATF3, ICAM1, CTSA, DECR1, CD36, NFKB1, ROS1, PPL, SLC52A1, DAPK2, MUC5B, APOA1,
HAVCR2, TAFAZZIN, RGS6, MT-CO1, C3AR1, H4C11, GREM1, IL18R1, KIT, GABPA, RAF1, CRK, MAPKAPK2, PLOD1, TMPRSS4, PTK2, FASLG, MMP13, ITGA2, ZEB1, MSR1, CEACAM5, QRSL1, IL1B, MAPK8,
RSPO2, ATP11A, H4C3, FOSB, HLF, DEPTOR, CSF1, KL, SPPL2C, TTYH1, CD276, TUBA1B, MMP3, TSLP, PTPN13, CD163, LOXL1, CKAP4, ERBB2, LEF1, CD248, BTK, RET, ADORA2B, CDH11,
PLN, VIM, REN, TGFBR1, CCL4L1, LTA4H, HTR2A, AKAP13, NRF1, IFNG, ASCC1, RGS2, GPER1, SPP1, AHSA1, CCN4, TXN, ASPRV1, F2R, MYDGF, TSPAN1, SIRT7, TLR2, IL13, COL4A5,
AKT1, ADGRE2, PTPN5, HPGD, SOAT1, PDE6D, YAP1, SERPINA1, CD274, HMOX1, CRYAB, ELMOD2, SMAD3, GPX4, HP, C3, TNFRSF14, FGF1, TAB3, GPR6, TNFRSF8, BMP4, CETN1, CR1, COMP,
MRTFA, FBXO8, EPHA3, MMP9, UVRAG, SERPINE1, STAT3, CCL5, TIMP1, IL6, JUND, GDF10, EIF1, JUN, EEF2K, CCL21, RETNLB, MARK2, HSPA1A, KITLG, FST, PLXNC1, LOC102725035, SIRT3, MIP,
DNAH8, CCN1, PARP1, BRCA2, MGP, CD151, GATA6, DSP, PELI1, ADARB1, THY1, AIMP2, CDKN2B, PDE6G, ECT2, MTOR, CEMIP, VEGFA, FSD1, FKBP10, KREMEN1, AOC3, C5AR1, ATP6AP2, H4C14,
PPBP, NLRP3, RETN, S100A12, BECN1, LGALS1, BCHE, DDIT3, IL6R, SULF2, AGTR2, DENR, H4C5, TGFB1, GLI2, TM7SF2, TLR7, HSP90AA1, PDGFA, CR2, AQP1, AGT, BIRC5, ALPI, PTPN11,
PIM1, TNF, CNR2, TM4SF5, NOTCH1, JAK2, PTGFR, HPS1, CCL8, CD47, NR4A3, SART3, GAS6, BCL2, AIM2, HDAC2, TIMP3, NOS1, TNFRSF1A, ANXA1, TP53, PTGS2, KCNMA1, MT-CO2, LEP,
H4C8, ACTB, SMUG1, GRHL2, NFATC3, EPRS1, DCN, FOLR2, PKD1, GPT, CASP4, UTRN, CCN5, CCL7, RNF19A, CDKN2A, CRP, PRKAA2, SERPINH1, IGFBP2, FGF2, XIAP, USP13, RBM45, H4C6,
TYRP1, B3GAT3, ABCB1, RHOA, IL18, NOD2, PARN, H4C4, FER, MAP3K11, ANXA2, KLF4, LILRB1, IL4, ADAM10, IL33, WNT5A, FPR2, FOXA2, SMG1, ACKR1, JUNB, MMP2, SIRT1, SPRY2,
ALPP, MUC19, PGAM5, PARPBP, LGALS7, HFE
